GOBP_TRANS_SYNAPTIC_SIGNALING_BY_BDNF_MODULATING_SYNAPTIC_TRANSMISSION
Mus musculus, MSigDB 2026.2.Mm, GO biological process

trans-synaptic signaling by BDNF, modulating synaptic transmission

Exact source: GO:0099183

Members (6):
Plg, Ntrk2, Syt4, Bdnf, Slitrk5, Plat
